SGIP1 (Homo sapiens): relations recorded in curated interaction databases

SGIP1 interacts with AMPH (BioGRID) [PMID 20946875]; AP1B1 (BioGRID) [PMID 33961781]; AP2A1 (BioGRID) [PMID 33961781]; AP2A2 (BioGRID) [PMID 33961781]; AP2B1 (BioGRID) [PMID 33961781]; AP2M1 (BioGRID) [PMID 33961781]; AP2S1 (BioGRID) [PMID 33961781]; APP (BioGRID) [PMID 21244100]; CALHM4 (BioGRID) [PMID 33961781]; CALML3 (BioGRID) [PMID 33961781]; CASP4 (BioGRID) [PMID 33961781]; CRYBG1 (BioGRID) [PMID 33961781]; DAB2 (BioGRID) [PMID 27237791]; DSG4 (BioGRID) [PMID 33961781]; DUSP14 (BioGRID) [PMID 33961781]; EPS15 (BioGRID) [PMID 26822536, 27237791, 33961781]; EPS15L1 (BioGRID) [PMID 27237791, 33961781]; H2AC20 (BioGRID) [PMID 33961781]; HEPHL1 (BioGRID) [PMID 33961781]; ITSN1 (BioGRID) [PMID 20946875, 27237791, 33961781]; ITSN2 (BioGRID) [PMID 33961781]; LRRC15 (BioGRID) [PMID 33961781]; LYG2 (BioGRID) [PMID 33961781]; MATR3 (IntAct/BioGRID) [PMID 30021884]; NCOR2 (BioGRID) [PMID 33961781].
SGIP1 interacts with ONECUT1 (BIND) [PMID 14988562]; PADI3 (BioGRID) [PMID 33961781]; PHB1 (IntAct) [PMID 20195357]; PLCD1 (BioGRID) [PMID 33961781]; PRNP (IntAct/BioGRID) [PMID 29791485]; RALGAPA1 (BioGRID) [PMID 33961781]; RALGAPB (BioGRID) [PMID 33961781]; REPS1 (BioGRID) [PMID 20946875]; RHOB (BioGRID) [PMID 33961781]; S100A3 (BioGRID) [PMID 33961781]; SPAG6 (BioGRID) [PMID 33961781]; VSIG8 (BioGRID) [PMID 33961781]; WLS (IntAct) [PMID 28734904].